Organism: Mus musculus
Source: miEAA, miRWalk GO mature

microRNAs (26):
mmu-miR-155-5p, mmu-miR-20a-5p, mmu-miR-30e-5p, mmu-miR-223-3p, mmu-miR-149-5p, mmu-miR-9-5p, mmu-miR-301b-3p, mmu-miR-17-5p, mmu-miR-19b-3p, mmu-miR-340-5p, mmu-miR-362-5p, mmu-miR-425-5p, mmu-miR-24-3p, mmu-miR-122-5p, mmu-miR-758-3p, mmu-miR-181a-5p, mmu-miR-1a-3p, mmu-miR-26a-5p, mmu-miR-297a-5p, mmu-miR-135a-5p, mmu-miR-541-5p, mmu-miR-324-3p, mmu-miR-15a-5p, mmu-miR-16-5p, mmu-miR-124-3p,
mmu-miR-7b-5p

microRNA set: GO0005905 coated pit
